Creb1 (cAMP responsive element binding protein 1)
Mus musculus, TransmiR v3, literature

Activated microRNAs (3):
- mmu-mir-132: hippocampal tissue, ChIP; PMID 29172439, 20307261, 25217442
- mmu-mir-206: hib1b;SVF, Luciferase reporter assay; PMID 29784793
- mmu-mir-212: RAW264.7, ChIP; PMID 32767729, 20307261, 25217442
